Organism: Homo sapiens
Source: miEAA, miRTarBase mature

microRNAs (4):
- hsa-miR-3133
- hsa-miR-4640-3p
- hsa-miR-5591-3p
- hsa-miR-6780b-3p

microRNA set: FAM86C1
